Organism: Homo sapiens
Source: Probes & Drugs

Targets (119):
- ABL1 (ABL proto-oncogene 1, non-receptor tyrosine kinase): biochemical pActivity 8.1
- ACVR1 (activin A receptor type 1): biochemical pActivity 6.8
- AKT1 (AKT serine/threonine kinase 1): biochemical pActivity 5.4
- ALK (ALK receptor tyrosine kinase): biochemical pActivity 8.4
- AURKA (aurora kinase A): biochemical pActivity 8.3
- BLK (BLK proto-oncogene, Src family tyrosine kinase): biochemical pActivity 9.0
- BRSK1 (BR serine/threonine kinase 1): biochemical pActivity 7.4
- BTK (Bruton tyrosine kinase): biochemical pActivity 6.9
- CAMK1 (calcium/calmodulin dependent protein kinase I): biochemical pActivity 6.5
- CAMK2A (calcium/calmodulin dependent protein kinase II alpha): biochemical pActivity 6.2
- CAMK2B (calcium/calmodulin dependent protein kinase II beta): biochemical pActivity 6.4
- CAMK2D (calcium/calmodulin dependent protein kinase II delta): biochemical pActivity 7.7
- CAMK2G (calcium/calmodulin dependent protein kinase II gamma): biochemical pActivity 7.4
- CAMKK2 (calcium/calmodulin dependent protein kinase kinase 2): biochemical pActivity 8.9
- CDC42BPA (CDC42 binding protein kinase alpha): biochemical pActivity 7.0
- CDC7 (cell division cycle 7): biochemical pActivity 8.3
- CDK7 (cyclin dependent kinase 7): biochemical pActivity 7.5
- CDK9 (cyclin dependent kinase 9): biochemical pActivity 7.0
- CHEK1 (checkpoint kinase 1): biochemical pActivity 7.3
- CHEK2 (checkpoint kinase 2): biochemical pActivity 7.1
- CLK2 (CDC like kinase 2): biochemical pActivity 6.6
- CLK4 (CDC like kinase 4): biochemical pActivity 7.6
- CSF1R (colony stimulating factor 1 receptor): biochemical pActivity 6.8
- CSNK2A1 (casein kinase 2 alpha 1): biochemical pActivity 6.9
- DCLK1 (doublecortin like kinase 1): biochemical pActivity 6.9
- DYRK1A (dual specificity tyrosine phosphorylation regulated kinase 1A): biochemical pActivity 6.6
- DYRK1B (dual specificity tyrosine phosphorylation regulated kinase 1B): biochemical pActivity 6.5
- DYRK3 (dual specificity tyrosine phosphorylation regulated kinase 3): biochemical pActivity 5.4
- DYRK4 (dual specificity tyrosine phosphorylation regulated kinase 4): biochemical pActivity 5.9
- EGFR (epidermal growth factor receptor): biochemical pActivity 7.1
- EPHA2 (EPH receptor A2): biochemical pActivity 8.2
- ERBB2 (erb-b2 receptor tyrosine kinase 2): biochemical pActivity 6.8
- ERBB4 (erb-b2 receptor tyrosine kinase 4): biochemical pActivity 6.8
- FGFR1 (fibroblast growth factor receptor 1): biochemical pActivity 7.9
- FGFR3 (fibroblast growth factor receptor 3): biochemical pActivity 8.8
- FLT1 (fms related receptor tyrosine kinase 1): biochemical pActivity 7.6
- FLT3 (fms related receptor tyrosine kinase 3): biochemical pActivity 7.5
- FRK (fyn related Src family tyrosine kinase): biochemical pActivity 9.0
- FYN (FYN proto-oncogene, Src family tyrosine kinase): biochemical pActivity 6.5
- GRK5 (G protein-coupled receptor kinase 5): biochemical pActivity 6.0
- GSK3A (glycogen synthase kinase 3 alpha): biochemical pActivity 6.8
- HCK (HCK proto-oncogene, Src family tyrosine kinase): biochemical pActivity 7.3
- HIPK2 (homeodomain interacting protein kinase 2): biochemical pActivity 6.5
- HIPK4 (homeodomain interacting protein kinase 4): biochemical pActivity 5.6
- IGF1R (insulin like growth factor 1 receptor): biochemical pActivity 8.3
- IKBKE (inhibitor of nuclear factor kappa B kinase subunit epsilon): biochemical pActivity 6.9
- INSR (insulin receptor): biochemical pActivity 7.2
- IRAK4 (interleukin 1 receptor associated kinase 4): biochemical pActivity 8.4
- ITK (IL2 inducible T cell kinase): biochemical pActivity 8.5
- JAK2 (Janus kinase 2): biochemical pActivity 9.1
- JAK3 (Janus kinase 3): biochemical pActivity 8.2
- KDR (kinase insert domain receptor): biochemical pActivity 7.8
- LCK (LCK proto-oncogene, Src family tyrosine kinase): biochemical pActivity 7.1
- LIMK1 (LIM domain kinase 1): biochemical pActivity 7.7
- LRRK2 (leucine rich repeat kinase 2): biochemical pActivity 9.5
- LTK (leukocyte receptor tyrosine kinase): biochemical pActivity 8.5
- MAP2K1 (mitogen-activated protein kinase kinase 1): biochemical pActivity 7.2
- MAP2K2 (mitogen-activated protein kinase kinase 2): biochemical pActivity 7.2
- MAP3K10 (mitogen-activated protein kinase kinase kinase 10): biochemical pActivity 9.1
- MAP3K20 (mitogen-activated protein kinase kinase kinase 20): biochemical pActivity 6.3
- MAP4K4 (mitogen-activated protein kinase kinase kinase kinase 4): biochemical pActivity 6.4
- MAP4K5 (mitogen-activated protein kinase kinase kinase kinase 5): biochemical pActivity 6.8
- MAPK1 (mitogen-activated protein kinase 1): biochemical pActivity 8.4
- MAPK10 (mitogen-activated protein kinase 10): biochemical pActivity 7.6
- MAPK12 (mitogen-activated protein kinase 12): biochemical pActivity 6.3
- MAPK13 (mitogen-activated protein kinase 13): biochemical pActivity 5.7
- MAPK8 (mitogen-activated protein kinase 8): biochemical pActivity 6.9
- MAPK9 (mitogen-activated protein kinase 9): biochemical pActivity 7.0
- MARK3 (microtubule affinity regulating kinase 3): biochemical pActivity 8.2
- MARK4 (microtubule affinity regulating kinase 4): biochemical pActivity 9.3
- MATK (megakaryocyte-associated tyrosine kinase): biochemical pActivity 7.3
- MELK (maternal embryonic leucine zipper kinase): biochemical pActivity 7.0
- MET (MET proto-oncogene, receptor tyrosine kinase): biochemical pActivity 7.5
- MINK1 (misshapen like kinase 1): biochemical pActivity 7.2
- MKNK2 (MAPK interacting serine/threonine kinase 2): biochemical pActivity 6.6
- MST1R (macrophage stimulating 1 receptor): biochemical pActivity 8.1
- NEK2 (NIMA related kinase 2): biochemical pActivity 6.9
- NEK4 (NIMA related kinase 4): biochemical pActivity 7.8
- NTRK1 (neurotrophic receptor tyrosine kinase 1): biochemical pActivity 6.9
- NTRK2 (neurotrophic receptor tyrosine kinase 2): biochemical pActivity 7.7
- NTRK3 (neurotrophic receptor tyrosine kinase 3): biochemical pActivity 7.0
- PAK1 (p21 (RAC1) activated kinase 1): biochemical pActivity 7.5
- PAK4 (p21 (RAC1) activated kinase 4): biochemical pActivity 8.8
- PDGFRA (platelet derived growth factor receptor alpha): biochemical pActivity 6.5
- PDGFRB (platelet derived growth factor receptor beta): biochemical pActivity 7.1
- PDPK1 (3-phosphoinositide dependent protein kinase 1): biochemical pActivity 8.1
- PHKG2 (phosphorylase kinase catalytic subunit gamma 2): biochemical pActivity 7.3
- PKN2 (protein kinase N2): biochemical pActivity 7.1
- PLK1 (polo like kinase 1): biochemical pActivity 7.2
- PLK3 (polo like kinase 3): biochemical pActivity 6.6
- PLK4 (polo like kinase 4): biochemical pActivity 8.5
- PRKAA1 (protein kinase AMP-activated catalytic subunit alpha 1): biochemical pActivity 8.2
- PRKACA (protein kinase cAMP-activated catalytic subunit alpha): biochemical pActivity 7.1
- PRKCD (protein kinase C delta): biochemical pActivity 7.1
- PRKCG (protein kinase C gamma): biochemical pActivity 6.7
- PRKCI (protein kinase C iota): biochemical pActivity 5.7
- PRKCQ (protein kinase C theta): biochemical pActivity 7.2
- PRKD2 (protein kinase D2): biochemical pActivity 7.0
- PRKD3 (protein kinase D3): biochemical pActivity 7.4
- PRKX (protein kinase cAMP-dependent X-linked catalytic subunit): biochemical pActivity 7.0
- PTK2 (protein tyrosine kinase 2): biochemical pActivity 8.5
- PTK6 (protein tyrosine kinase 6): biochemical pActivity 7.1
- RET (ret proto-oncogene): biochemical pActivity 8.4
- ROCK1 (Rho associated coiled-coil containing protein kinase 1): biochemical pActivity 7.9
- ROCK2 (Rho associated coiled-coil containing protein kinase 2): biochemical pActivity 7.6
- ROS1 (ROS proto-oncogene 1, receptor tyrosine kinase): biochemical pActivity 9.4
- RPS6KA3 (ribosomal protein S6 kinase A3): biochemical pActivity 8.0
- RPS6KA5 (ribosomal protein S6 kinase A5): biochemical pActivity 6.5
- RPS6KB1 (ribosomal protein S6 kinase B1): biochemical pActivity 7.0
- SIK2 (salt inducible kinase 2): biochemical pActivity 9.0
- SRMS (src-related kinase lacking C-terminal regulatory tyrosine and N-terminal myristylation sites): biochemical pActivity 7.0
- SRPK1 (SRSF protein kinase 1): biochemical pActivity 7.4
- STK17A (serine/threonine kinase 17a): biochemical pActivity 7.0
- TAOK1 (TAO kinase 1): biochemical pActivity 7.6
- TBK1 (TANK binding kinase 1): biochemical pActivity 7.4
- TNK2 (tyrosine kinase non receptor 2): biochemical pActivity 8.4
- TSSK1B (testis specific serine kinase 1B): biochemical pActivity 8.1
- TSSK2 (testis specific serine kinase 2): biochemical pActivity 7.0
- TYK2 (tyrosine kinase 2): biochemical pActivity 8.2

Compound: Kinome_1194
